Organism: Homo sapiens
Source: DisGeNET, all sources
Class: Disease or Syndrome

Score 0.1 to 0.3 (2):
- ABCC8 (ATP binding cassette subfamily C member 8)
- GCK (glucokinase)

Score below 0.1, mostly text-mined (10):
- IGF2 (insulin like growth factor 2)
- PDX1 (pancreatic and duodenal homeobox 1)
- ADRA1D (adrenoceptor alpha 1D)
- IGF1 (insulin like growth factor 1)
- IGFBP1 (insulin like growth factor binding protein 1)
- MCL1 (MCL1 apoptosis regulator, BCL2 family member)
- PPARG (peroxisome proliferator activated receptor gamma)
- TGFB1 (transforming growth factor beta 1)
- TGFBR3 (transforming growth factor beta receptor 3)
- PDHX (pyruvate dehydrogenase complex component X)

Disease: Nesidioblastosis
UMLS: C0027773
